Organism: Homo sapiens
Source: miEAA, NPInter mature

microRNAs (20):
- hsa-miR-216a-3p
- hsa-miR-29a-5p
- hsa-miR-302c-3p
- hsa-miR-3168
- hsa-miR-770-5p
- hsa-miR-148a-3p
- hsa-miR-3143
- hsa-miR-4318
- hsa-miR-519d-3p
- hsa-miR-3151-5p
- hsa-miR-93-3p
- hsa-miR-543
- hsa-miR-526b-3p
- hsa-miR-106a-3p
- hsa-miR-217-5p
- hsa-miR-587
- hsa-miR-4257
- hsa-miR-20b-3p
- hsa-miR-106b-3p
- hsa-miR-126-3p

microRNA set: STK17A
